Vesicovaginal fistula
Homo sapiens, Human Phenotype Ontology gene annotations

The presence of a fistula connecting the urinary bladder to the vagina.

Identifier: HP:0001586
Parent terms: is a Vaginal fistula; is a Bladder fistula

Genes with this phenotype in their diseases (3):
- MKKS (MKKS centrosomal shuttling protein): McKusick-Kaufman syndrome (OMIM:236700)
- SLC35A2 (solute carrier family 35 member A2): SLC35A2-congenital disorder of glycosylation (OMIM:300896, 1/3)
- POR (cytochrome p450 oxidoreductase): Antley-Bixler syndrome with genital anomalies and disordered steroidogenesis (OMIM:201750)
